neurobehavioral
Homo sapiens, Harmonizome dataset GeneRIF Biological Term Annotations

Set type: biological term
Association: gene-biological term associations from literature-supported statements describing functions of genes
Measurement: association by literature curation

Genes (21):
- ADIPOQ (adiponectin, C1Q and collagen domain containing)
- ALAD (aminolevulinate dehydratase)
- APOE (apolipoprotein E)
- AUTS2 (activator of transcription and developmental regulator AUTS2)
- BCKDK (branched chain keto acid dehydrogenase kinase)
- COMT (catechol-O-methyltransferase)
- CPOX (coproporphyrinogen oxidase)
- CXCL8 (C-X-C motif chemokine ligand 8)
- DISC1 (DISC1 scaffold protein)
- ENO2 (enolase 2)
- ESR1 (estrogen receptor 1)
- FGD1 (FYVE, RhoGEF and PH domain containing 1)
- FMR1 (fragile X messenger ribonucleoprotein 1)
- FOSB (FosB proto-oncogene, AP-1 transcription factor subunit)
- GSTP1 (glutathione S-transferase pi 1)
- IL10 (interleukin 10)
- MTOR (mechanistic target of rapamycin kinase)
- NRG1 (neuregulin 1)
- PER3 (period circadian regulator 3)
- PITX3 (paired like homeodomain 3)
- SERPINA6 (serpin family A member 6)
